TOR signaling
Sus scrofa, Gene Ontology annotations

The series of molecular signals mediated by TOR (Target of rapamycin) proteins, members of the phosphoinositide (PI) 3-kinase related kinase (PIKK) family that act as serine/threonine kinases in response to nutrient availability or growth factors.

Identifier: GO:0031929
Synonyms: target of rapamycin signaling pathway; target of rapamycin signalling pathway; TOR signal transduction; TOR signaling pathway; TOR signalling pathway
Parent terms: is a intracellular signal transduction
Child terms with annotated genes: TORC1 signaling (10); TORC2 signaling (7)
Aspect: biological process
Evidence codes: IBA biological aspect of ancestor; IEA electronic annotation; IMP mutant phenotype

Genes annotated directly (5):
- TIPRL (TOR signaling pathway regulator): involved in, IBA
- MEAK7 (MTOR associated protein, eak-7 homolog): involved in, IBA; IEA
- IGBP1 (immunoglobulin binding protein 1): involved in, IBA
- CSF2 (colony stimulating factor 2): acts upstream of positive effect, IMP (occurs in trophectodermal cell) PMID:24520418
- MLST8 (MTOR associated protein, LST8 homolog): involved in, IEA; IBA

Genes annotated directly: involved in, IEA (9):
DISC1, RPTOR, GATA3, RHEBL1, RPS6KB1, RICTOR, CCDC88A, MTOR, RPS6KB2

Further genes annotated to more specific terms (10):
RPS6KA6, MAPKAP1, SYAP1, RPS6KA4, PRR5, CARD11, PINK1, RPS6KA2, SESN3, RPS6KA5
